Curated Gene Ontology annotations of one organism
Evidence codes: ISS sequence or structural similarity

mitochondrial inner membrane (cellular component, GO:0005743)
- MT-CYB (Cytochrome b): located in, ISS

Organism: Myotis vivesi
